# 19116885-table4

Organism: Homo sapiens
Source: Harmonizome dataset GeneSigDB Published Gene Signatures
Set type: PubMedID
Association: gene-PubMedID associations by PubMedID of publication reporting gene signature
Measurement: association by data aggregation

Genes (20):
ARHGEF28, AURKC, BZW2, CNTFR, COG8, FANCG, IGFBP3, LTF, MAOA, NDUFS8, PGM3, PLSCR3, RPL6, RPS5, RTN4, SMPD3, SSR4, SURF4, TBX20, XRN2

Study: PMID:19116885
Link: http://genesigdb.org/genesigdb/signaturedetail.jsp?signatureId=19116885-table4
